Organism: Homo sapiens
Source: Enrichr library Rummagene signatures
Set type: gene sets mined from supplementary tables of open-access papers
Resource: https://rummagene.com/

Labelled down (17):
PLCG1, ICOS, LEF1, LIFR, PLA2G2C, CD28, IL20RB, CTLA4, GJA1, PKP2, IL7R, CNTFR, CD27, CD5, TGFB2, CD4, MAPK13

Gene list: PMC5123407-12917 2016 881 MOESM6 ESM.xlsx-down-regulatedDEGs Kegg pathway-Unnamed 2
Study: PMC5123407
